Organism: Homo sapiens
Source: Harmonizome dataset TISSUES Experimental Tissue Protein Expression Evidence Scores
Set type: tissue
Association: protein-tissue associations by integrating evidence from experimental studies
Measurement: association by data aggregation

Genes (1849):
SPTA1, PPAN, DSP, NRIP1, FASN, HSPG2, FLNA, PPAN-P2RY11, SPTBN4, HP, CSPG4, WDFY3, ELOA3BP, CCDC198, POLR1C, SPTB, GPI, NHERF4, ALB, ELOA3P, AKAP9, COX7B, AHNAK2, CPS1, CFH,
CFB, CALM2, RPL12, ENO1, GHITM, RPL18A, XRCC5, XRCC6, BHMT, FTL, HES1, SPATA17, HLA-B, HLA-A, GDI2, SERF2, TUBA1B, GPC3, ORM1, EEF1A1, CYP2D6, MYH7B, PAH, RFPL4A, FBN1,
HNRNPA1, HSPD1, TPI1, CTSB, NACA, RPL7A, GSTA1, YWHAE, PLD3, PPIA, TF, RAN, FGG, FGA, FGB, HERC2, HLA-DQA1, IGF2, DYNLL1, RPL37A, SERPINA3, RPS27, RPS24, RPS25, RPS23,
RPS20, RPS29, TMSB4X, APOC2, PGK1, ARG1, HNRNPC, H4C3, HMGCS2, HPX, EEF1G, RPL8, RPL9, RPL6, RPL4, RPL5, RPL3, SCD, RPL7, SEBOX, ITM2B, CYP2A6, HSPA1A, PRSS1, RACK1,
FTH1, MT2A, TUBB, PTTG1IP, B2M, H3-3B, H3-3A, ATP5F1A, LMNA, KRT8, H2AZ1, APOB, APOH, ATP5F1B, ATP5F1E, KRT19, KRT18, SERPIND1, PEDS1, HDLBP, PRPF8, TMSB10, NAP1L1, CANX, SLC27A5,
DDX5, HLA-C, MST1, ACTB, UBB, UBC, PKM, NONO, C4BPA, NNMT, HMGB1, TGM2, EIF3L, EIF3A, EIF3F, ANXA1, ANXA2, GCN1, AHSG, GATM, SERPINC1, ACSM2B, TXN, APOA1, AFP,
PRDX3, PRDX1, ALDH1A1, RBP4, DHRS2, TPR, HRG, RPL37, RPL31, PHB1, ANG, P4HB, TDO2, ITIH1, ITIH3, ITIH2, ITIH4, MYL6, VCL, UTRN, ADH4, HSP90B1, FN1, C1S, RPS3A,
F2, HMGN2, A1BG, CRP, CD74, TPM1, GAPDH, EIF4G2, RPL35, ATF4, RPL23A, RBMX, CCT3, CCT7, CCT4, CCT5, AKR1C1, HMGA1, ADH1B, ADH1A, RPL13A, LRPPRC, FDPS, RPLP1, RPLP0,
APOA2, HBA1, SQSTM1, AZGP1, MYBPC1, C4A, SLC25A3, RAB1A, SON, PDIA6, FGL1, CYP2E1, AKR1C3, CLU, KNG1, ACTG1, IDH1, RPS15A, QARS, NPM1, RPL41, LDHA, LDHB, CFL1, CFHR1,
ARHGDIA, USH1C, CES1, HBA2, ZRANB2, CLTC, RPS12, RPS11, RPS10, RPS17, RPS19, EIF4A1, APCS, AMBP, VIM, AGL, AGT, SMARCA5, HSP90AB1, CYP3A4, MIR1244-1, SACS, RPL17, RPL10, RPL11,
RPL13, RPL18, RPL19, SAT1, MYH11, MYH13, MYH14, A2M, PABPC1, SERBP1, SAA2, SAA1, C9, C3, C2, CP, SRP9, IQGAP1, IQGAP2, IQGAP3, RPS27A, SERPING1, SERPINA1, HSP90AA1, SCP2,
HSPA8, GC, TTR, SEPHS2, RPS4X, SLC25A6, RPS6, RPS5, RPS3, RPS2, RPS8, RPSA, RPL27, RPL26, RPL21, RPL23, ZUP1, CYP2C9, CYP2C8, GOT2, PEA15, BZW1, TPT1, MYH2, MYH3,
MYH1, MYH6, MYH8, MYH9, APLP2, HBG2, LRRC75A, RPL10A, PLG, ALDOA, ALDOB, IGF2R, ABAT, CFI, VMP1, CALM3, LPCAT3, PSMB7, PSMB6, PSMB5, PSMB4, FOXN3, AGXT, PCNA, C4B,
NUCKS1, ACACA, PLA2G2A, RASA3, COX5B, TUBA1C, ORM2, CALR, ZFHX4, DCXR, DCN, H1-4, SLC38A2, YBX1, NCOA1, NCOA4, IDI1, UBA52, GLUL, SDS, PNLIP, NUDC, GSTA2, YWHAB, RPSA2,
RRM2, CYP3A5, ITGB1, MAT1A, IFNB1, XBP1, GLO1, SNORD1C, DDX24, CHI3L1, SOD2, SOD1, SERPINA5, SERPINA6, TAT, RPS21, TMBIM6, COX6A1, KRTCAP2, PEBP1, SSR1, SSR2, APOC4, APOC3, APOC1,
OXA1L, CKAP4, OS9, TMED2, HNRNPU, HNRNPK, HNRNPF, GARS1, EEA1, EWSR1, SERINC3, HMGCS1, HPD, OAZ1, IGHG1, PTGES3, EPRS1, CYP2C18, PRKCSH, PI4KAP2, CTNNA1, NMT1, PSAP, IGFBP3, IGFBP1,
TXNIP, CLIC1, ASAP1, CSNK1A1, MYF5, MYOD1, FNDC4, SPTBN1, UBE2D3, APOE, ACADVL, ATP5ME, ATP5PD, SLC40A1, KRT10, TM9SF2, ACAA1, FUS, IGHV1-69, KPNA2, MGST1, MYL12A, ANKRD36, SKP1, PLGLB2,
AHCY, IPO5, FUT6, MT1E, SHMT2, SHMT1, WARS1, CYP2C19, ERAL1, ALDH2, EIF3C, PPL, ARL6IP1, FAM182B, TKT, LY6G5B, UQCRH, BTF3, PSMA1, PSMA7, PSMA4, EIF3CL, UBR4, SDHD, EIF3I,
EIF3E, CAST, ANXA5, ANGPTL3, PFN1, HYOU1, CALD1, ACSM2A, FLNB, HNRNPH1, DCAF11, ANPEP, PRC1, SELENBP1, EEF1B2, SPARC, DBI, SORD, FXYD1, RHOB, RHOA, HSPE1, EIF2S2, SET, TMED10,
TMEM167A, TOP2A, CENPF, RBM39, UGGT2, UGGT1, GRN, PIPOX, ATP1A1, ASGR2, VCP, NPTX1, CAP1, ADH6, BHMT2, DDX21, GNAS, PTCD3, C1R, ACTR3, TMEM123, EIF1, S100A4, S100A6, TFRC,
TFR2, INSIG1, PLK2, CPB2, AOX1, SERPINF1, SERPINF2, FTCD, RGPD4, NQO1, SHISA5, CCT6A, PERP, SLC3A2, TACC2, RPL36, RPL34, RPL32, RPL30, ATF5, BSG, BAAT, CXCL2, COXFA4, EIF5,
EIF6, SDCBP, RBM3, CAT, TGFBI, CCT8, TOB1, IMP3, RPL27A, PGAM1, APEX1, RPLP2, KTN1, TTN, HADHB, MT-ATP8, PSMC2, PSMC3, PSMC5, LUC7L3, EHHADH, MATR3, MCM7, CYP4A11, OR10A5,
AFM, MDH2, SRP14, SERPINE1, TM4SF1, RTN4, HUWE1, UGP2, GLUD2, UGT1A1, PDIA4, PDIA3, CD164, RIDA, FABP1, TXNDC5, PRMT5, PLIN2, CD14, H1-0, ZNF207, IFITM3, SERP1, PTMAP7, IMMT,
SEPTIN7, CYB5R3, SOX4, NUSAP1, PTMS, SERPINH1, RNF10, COX4I1, UQCRC2, CFHR2, CFHR3, CFHR4, TUFM, NDRG2, SRSF5, SRSF3, SRSF2, TALDO1, NUCLEOLIN, SMPDL3A, RPL36A, NDUFS2, SNRPB, SNRPC, SNRPG,
HINT1, EEF2, IFITM2, MTHFD1, NAMPT, COX7C, RNASE4, RPS13, RPS16, RPS15, RPS14, RPS18, EIF4A2, MRFAP1, DHCR24, VIRMA, FOSL1, AP2M1, MEG3, CSDE1, ARF1, CD46, PTP4A1, PA2G4, SUMO2,
VAT1, RPL14, RPL15, MORF4L2, ERRFI1, TPTE, GDF15, SLC9A4, SLC9A2, FAU, OAF, CHTOP, PCBP2, PCBP1, C1QL3, MYOG, ATP5PB, SLC10A1, ID2, CYB5A, PCK1, POR, PPM1G, C5, ITPR2,
ITPR1, PGRMC1, DDX17, COPA, PRG4, TXNRD1, RPL7L1, CYCS, SLC22A1, OSTC, CCN1, UGT2B4, THBS1, DOK7, VSIR, HSPA5, HSPA9, HNRNPDL, CYP4F2, CYP4F3, TMSB4XP4, RPS7, VDAC1, RPS9, RPL28,
RPL22, ACSL1, ACSL6, SLC2A2, SLC2A1, MCRIP2, FMO3, STMN1, ACTA2, PRRC2C, TBC1D3P2, SNU13, EIF4B, SND1, USP1, HBG1, FBL, CHST3, CKS1B, MAGT1, ERGIC3, CALM1, PTPN11, RPL36AL, BBOF1,
EBP, PDK4, SEC61A1, PECR, GOLGA8A, ATP5F1C, RAB3GAP2, BTG1, PSMB3, PSMB2, PSMB1, COL14A1, SELENOF, SLC17A4, SLC17A5, MTCH2, MTCH1, MTARC1, MCL1, SORBS2, ODC1, BCLAF1, ILF3, ILF2, BOK,
GBX2, HAGH, CDC37, DYNC1I2, MGA, SAMD4B, CPN2, TIMP1, ACACB, BACC1, SPRYD4, ACTN2, ACTN1, ACTN4, EZR, ABLIM3, COX5A, TMEM258, TRMT112, MPC2, MPC1, PDXK, PHYH, SNRPD2, GLDC,
LGMN, ADIPOR1, TPD52L2, SLC25A37, SLC25A39, PCID2, STOM, ALDH3A2, PSMD13, CALU, NFYC, ARCN1, TLE5, PDHA1, MRPS5, TMEM242, GAMT, CTAGE8, GNMT, HSD11B1, ALDH1B1, BLOC1S1, NADK2, YBX3, STIP1,
CISH, HNRNPA3, HNRNPA0, WWP1, CTSL, CTSA, CTSD, CTSZ, UBA1, GNE, ACOT13, CRHBP, USP11, USP14, CHCHD2, TSPYL1, GSTA3, STRAP, PROS1, CNBP, TXN2, AGAP4, YWHAQ, SMIM14, PPIG,
PPIF, PPIB, LLPH, NAA50, MLXIPL, SRSF11, SRSF10, DCTN2, DCTN1, RPS4Y1, ALDH5A1, HNRNPR, C1QBP, HNRNPL, GOLGB1, GADD45B, SLCO2B1, SHFL, MKNK2, C8A, C8B, MAP4, C8G, AARS1, TRAPPC1,
TUG1, HDGF, FDFT1, IGF1, CYP27A1, SSB, UGDH, SLC31A1, DNASE1L1, AADAC, COL6A1, WBP2, WBP1, TCEAL9, MORF4, MRPL14, RTRAF, DNPEP, NSA2, PTGR1, DST, CAPZA2, PPP1R14B, SNW1, FOS,
SEC14L2, SEC14L4, UPF1, ZDHHC20, VWA8, CCL16, SERPINA2, SERPINA4, FOXRED1, ANP32B, ANP32CP, SYAP1, NEDD8, DAB2, RAB5C, COX6C, NASP, AUP1, PNPO, RPS26, RPS28, ATRX, GLG1, NOSIP, ENTPD5,
WDR1, NREP, ATP6V1E1, HSD17B4, HSD17B6, DDI2, RFC5, CBX5, CBX3, ACADSB, MRPS15, PFKP, PFKL, SSR3, SSR4, CREG1, BCL2L1, PCMT1, TMEM50A, TMED4, TMED9, HNRNPM, HNRNPD, CD55, CD59,
GTF3C5, GART, SC5D, SLC47A1, SERINC1, SERINC2, ST6GAL1, SULT2A1, HPN, FBP1, URI1, EEF1D, ACO2, TMEM69, UGT2B17, UGT2B10, PDXDC1, WDR45, PRKDC, ACO1, KLF6, RARS1, PHGDH, F12, F11,
UGT2B15, MRPS18B, VPS52, EDF1, SCML1, ECH1, SALL1, CYP1A2, NOP53, DGCR6, PTGIR, MIA2, CNOT12, LAPTM4A, VNN1, MTHFD2, MAT2A, AQP9, ETNPPL, DARS1, S100A10, OTC, UBL5, HSD17B13, HSD17B11,
PSMD8, PSMD7, PSMD1, PSMD3, PSMD2, RABGGTB, YEATS2, HDAC7, CEBPB, CERS2, GP2, MAN1A1, ATIC, RSL1D1, COL18A1, UBE2L3, STT3B, STT3A, SLC13A5, ZC3H13, DHX9, GRINA, PHLDA1, PNN, HAMP,
SYPL1, APP, RFX7, IGFBP2, IGFBP4, CYP8B1, PMS2P5, SBDS, AP2A1, BRD4, BRD2, AKIRIN2, SRRM1, SRRM2, OGDH, PEG10, GLYATL1, RAP1B, RND3, CITED2, ACOX2, ACOX1, BDH1, MARCKS, CHMP2B,
CHMP2A, NUP85, YTHDF2, APOF, APOM, ALAS1, ALAS2, LGALS3BP, MRPL40, HGFAC, G0S2, LMNB2, IL13RA1, LMNB1, MRPS28, MRPS27, MRPS22, SIGMAR1, ATP5PF, ATP5PO, ATP5F1D, CLPX, CLPP, NHERF2, NHERF1,
CPD, MIA3, NBPF3, NBPF1, PKLR, TMEM259, TM9SF3, ACAA2, ARIH2, CMTM2, CMTM1, NDUFA13, ALDH1L1, CLK1, SPATA33, ARHGAP45, RORC, KPNA6, B4GALT1, FCN3, HSPB1, ZKSCAN1, TAF7, ALAD, SEC22B,
ATP5IF1, TMEM59, MGST2, LSR, EIF4E2, CDO1, ACSM3, ACSM5, TRIM28, MYL12B, NAP1L4, IL1RAP, ABHD2, GTF3A, CYP2B6, USO1, SLC27A2, AK2, TBCA, ENDOD1, LRRFIP1, SEC11C, RGN, ERP29, MAEA,
PLGLB1, DDX1, SLC7A2, HLA-E, NRBP1, PAQR3, FADS2, CMPK1, RAD21, ALDH6A1, SLC30A10, PELO, FUT8, ATP5MF, SF1, DDX39B, STARD10, MT1X, MT1M, MT1F, MT1G, MT1A, MT1B, NOP56, ETS2,
IRF2BP2, NPAS2, PURA, AKR1A1, FGF17, TMX2, DAZAP2, TLCD2, CIAO2A, APOL6, APOL3, APOL1, H3-4, MMUT, ASL, LAMP2, LAMP1, ASAH1, DHODH, EIF3D, CD81, PTBP1, PRAP1, PIK3R1, RBKS,
REEP6, LONP2, LONP1, DGAT2, PRKAR1A, SAR1B, NIPSNAP1, DNAJB4, UQCRQ, C4BPB, PSMA2, PSMA5, A1CF, SDHA, CYP3A43, ADRA1A, TOMM7, GSTO1, TTC38, HMGB2, EIF3H, EIF3M, EIF3B, CHCHD2P9, DNAJB1,
DNAJB6, AMDHD1, SAE1, PPP1R3C, PPP1R3B, COL12A1, CBR1, ANXA4, ANXA9, CPT2, PYGB, PYGL, NXF1, PGM1, CDC26, CDC20, RPL35A, BCAP31, VPS35, NEDD4L, TARDBP, IL32, HSD17B10, ETF1, GNB1,
RARRES2, FLNC, RAB7A, DEPP1, HNRNPUL1, UROD, EI24, PRCP, GALNT2, KIF1C, ZFP36, COPB1, COPB2, SNX17, NRGN, EIF4EBP2, MMADHC, KHK, APOA5, XPO1, MED1, PRDX6, PRDX5, PRDX4, PRDX2,
RDH16, IFI27, ORMDL3, SEC16A, ACADM, DEF8, CSNK2B, CEBPD, RBP5, RCN1, RHOC, SMC4, HIGD1A, NPR3, CTTN, DHTKD1, GPT, DHRS4, DHRS1, ECHS1, PFKFB1, SRPRB, RBFOX2, TOMM20, SDC1,
SDC2, SDC4, IDH3B, ALDH8A1, VEGFA, C3P1, SLC38A4, EXOC3, COTL1, TTPAL, NDUFB9, NDUFB8, NDUFB1, TP53INP1, ECHDC2, POFUT4, STEAP3, C12orf43, GABARAP, MANF, SLC22A7, RXRA, IGLC1, TNFSF4, MYLK,
YME1L1, GORASP2, SURF4, SCAP, ATP5MC3, ATP5MC2, PSMF1, GYS2, TCEAL4, CAND1, ASS1, GOLIM4, ATP2A2, ZC3H15, GPT2, MLF2, ASGR1, RAC1, DNAJA2, DNAJA1, RAPH1, MRC1, MYO1C, MYO1B, LGALS1,
LGALS4, TAX1BP1, TAX1BP3, ZFAND6, ZFAND5, SLC39A14, RASSF2, CHD2, CHD4, CAPG, ZFP36L1, ZFP36L2, ADH5, IL6ST, ACAT1, ACAT2, LIMD2, SLC37A4, HJV, HYPK, U2SURP, IL6R, DDX27, STOML2, RUMY4,
SLC43A3, SLC44A1, HBB, TPX2, PRPF40A, NAPA, SLC35B2, S100A9, COPZ1, RUVBL2, IFI6, KIF23, PLK1, MAGED1, SMC1A, NDUFV2, NRDC, PFDN1, PFDN2, PFDN5, MTHFS, DDOST, F9, HMGN1, ERLIN1,
TCIM, TTPA, KLKB1, DNAJB11, MDM2, CD63, CD68, C1QB, BCHE, USP13, G6PC1, PARP14, SLCO1B1, SPP1, SPP2, RAB2A, ETNK2, TPM3, FBXW5, ETFA, ETFB, PER3, PNRC2, MS4A14, RDH11,
EIF4G1, CD151, ABHD14A, HPGD, MKI67, RPL38, RPL39, F7, BHLHE40, GFPT1, GFPT2, ABCG5, SARS1, HERPUD1, SARDH, CA2, CYP4F12, CYP4F11, IARS1, CXCL3, THRSP, GCKR, NDUFA5, NDUFA1, NDUFA9,
MYD88, CSE1L, SLC39A5, RBM4, CAD, COA3, ARSA, UFC1, ALYREF, TRAM1, TRAM2, PLEKHB2, YWHAZ, TNFSF10, CCT2, ASPH, CMBL, LBP, ATP1B1, SNX5, MED14, MLEC, EML4, CNN3, RPP38,
NNT, TNC, CRLS1, GCSH, LRG1, STAU1, MSN, DRAP1, PNISR, LILRB5, KSR1, SULT1A1, CLPTM1, DPYS, LARS1, FETUB, EPHX1, EPHX2, APOA4, SLC16A1, MTTP, NUP210L, HADHA, LRRC59, OSBPL9,
LMO7, GJB1, PSMC1, PSMC6, IGKV1-5, PHB2, NME4, NME1, PID1, EPB41, FRMD8, THRAP3, MCM5, SLC25A47, PDZD9, WTAP, PPP1R1A, PPP1R11, PPP1R10, LASP1, SCARB2, SCARB1, USF2, SLIRP, CCNB1,
DDT, LAMC3, LAMC1, PCBD1, MTSS2, MDH1, CASP4, AKT1, UPB1, DPEP1, GLYAT, CEP295, PDLIM1, MCCC2, CAPNS1, C11orf58, QKI, TM4SF4, KPNB1, HGD, TMT1A, TMT1B, RAMAC, NOXO1, CCPG1,
RAB13, PON1, PON3, OSBP, GLUD1, CD163, ADRB2, AIG1, SPMIP2, HOMER2, DDX41, AKR1C4, AKR1C2, TMEM176A, TMEM176B, XDH, NANOS1, RBPJ, GCDH, PCYOX1, SPINK1, DMGDH, PLIN3, ARPC1A, MOCS2,
CELF1, ERG28, DDB1, GNL3, MTDH, EPAS1, SERPINA10, SERPINA11, ADHFE1, LMAN1, LMAN2, SNORA29, IDH2, CUTA, RNH1, NEK1, SCCPDH, PAICS, BNIP3, GLS2, IMPDH2, AJUBA, KEAP1, CUL4B, SLC6A1,
MAPRE1, NR1H4, SEPTIN2, YARS1, ALDH4A1, ALDH7A1, SARAF, KDELR2, ST13, ATP6V1F, NFE2L2, ZC3H11A, BCAR1, CD99, INHBB, INHBC, SLC2A4RG, ABCC6, ABCC2, ABCC3, GOLGA2, GOLGA4, GOLGA7, ENPP1, TRAP1,
RAD23B, RAD23A, CFL2, HLF, UQCRC1, TMEM14B, CFHR5, ZMAT2, TARS1, PSMA6, MBNL2, HABP2, NDRG1, SRSF6, SRSF1, CLNS1A, ZNF587, SF3B3, EIF2AK1, SLCO1B3, TIMM17A, SAP18, NHP2, HNF4A, MBL2,
ZNF517, CRYZ, EIF2A, DNAJC3, CDK5RAP3, PMPCA, ATP5MG, HAAO, CES2, AHNAK, SPDYE3, NDUFS1, NDUFS5, NDUFS7, SNRPN, SNRPF, SNRPE, DDX46, NFIL3, LIPC, RTCB, ATP6AP1, RBBP7, NARS1, CHORDC1,
GNAI2, POMP, RRAGA, TFPI, CRAT, SLC25A15, SLC25A11, DEFB1, COX6B1, RAB11B, CLDN1, SNX22, LCAT, RDX, PARK7, GUSB, TNFRSF1A, CCNG1, AKR1D1, DAO, DAP, BBS2, MAF, HPR, HMCN2,
CTH, ARF3, ARF4, AASS, CD44, TBL1X, SUB1, MFSD2A, GLYCTK, GKAP1, ANXA11, SLC22A25, APMAP, PTP4A2, NR1I3, UROC1, POLR2E, POLR2J, CIDEB, ANKHD1, RPS26P6, TMCO1, CYP3A7, CXCL12, ZIC3,
SGK1, ACP1, ACP2, HLA-DRA, AIFM1, MTMR6, MTMR2, ENY2, PRKCA, GPATCH4, NSF, F8A2, UBXN4, ECI2, SYVN1, ANLN, ZNF771, PPP2R1A, PLGLA, PGD, NDUFC2, MIF, ADAR, SF3A1, FAM223B,
RANBP6, RANBP1, CAPRIN1, MSMO1, FAH, HNRNPA2B1, AR, CREB3L3, HEBP2, LECT2, TRIR, MARS1, CNOT1, STK25, PIWIL2, GABARAPL3, PSME2, PSME1, GRHPR, FURIN, GSS, GOLPH3, CTNNBL1, SORL1, ID1,
OPLAH, GSTK1, RRBP1, PGLYRP2, PCK2, ZMPSTE24, MRPL34, MRPL32, SAA4, RSL24D1, ELOB, ELOC, MON1A, PPM1B, ADI1, C6, CS, AP3B2, SPAG7, NFKBIA, PPP1CB, PPP1CA, NUCB1, HSDL2, NUCB2,
SRPRA, SOCS2, PPP2CA, ARPC3, ARPC2, ARPC5, LAP3, DDX18, HSBP1, COPE, HAL, SFPQ, DAD1, ABCB11, SMC3, LTF, HNF1A, MCM3, CCDC47, FAM107B, TUBA4A, PCCB, PCCA, KIFAP3, CST3,
ATP6V1G2, DDX3X, DDX3Y, GPX1, CBS, METAP2, PRPF38B, ALDH9A1, CCND1, RPS27L, TAF13, TAF10, TAF15, FH, NDUFV1, LAMA3, LAMA5, F5, C1QC, SRP72, UGT2B7, BST2, LY6E, SERPINA7, CYC1,
DSTN, DDIAS, HSPA4, FOXC1, SHROOM3, RPN1, RPN2, PROC, PRELID3B, VASP, CYP51A1, SLC25A2, SLC25A5, MASP2, IARS2, USP48, TPRG1L, RPL29, RPL24, ACSL5, TPP2, NEDD4, NEURL1, PROX1, DECR1,
SEM1, LPIN2, LEAP2, SLC2A3, CEACAM1, SF3B1, SF3B2, FMO5, LSM3, SUOX, DPP7, IK, NDUFB10, GOT1, ELOVL5, DUSP9, DUSP6, DUSP1, DUSP3, UFL1, SUMO3, SPCS2, MGAT4B, MYH4, CD300LF,
STUB1, CAPN2, CAPN1, FAXDC2, TKFC, FKBP4, FKBP5, FKBP2, FKBP8, GPX3, GPX4, RCAN1, EIF4H, USP7, BGN, APH1A, STAT3, STAT2, STAT1, ALDOC, HAO1, HAO2, NFIC, SELE

Set: liver
1: A large very vascular glandular organ of vertebrates that secretes bile and causes important changes in many of the substances contained in the blood (as by converting sugars into glycogen which it stores up until required and by forming urea). 2: Any of various large compound glands associated with the digestive tract of invertebrate animals and probably concerned with the secretion of digestive enzymes. (BRENDA Tissue and Enzyme Source Ontology, BTO_0000759)
